# protein localization to perinuclear region of cytoplasm

Organism: Rattus norvegicus
Source: Gene Ontology annotations
Aspect: biological process
Evidence codes: IEA electronic annotation; ISO sequence orthology; ISS sequence or structural similarity

A process in which a protein is transported to, or maintained in, a location within the perinuclear region of the cytoplasm.

Genes annotated directly (8):
- Fhip1b (FHF complex subunit HOOK interacting protein 1B): involved in, ISS; ISO
- Hook3 (hook microtubule-tethering protein 3): involved in, IEA; ISO
- Sqstm1 (sequestosome 1): involved in, ISS; IEA; ISO
- Hook1 (hook microtubule-tethering protein 1): involved in, ISO
- Septin14 (septin 14): involved in, ISO
- Aktip (AKT interacting protein): involved in, ISS; ISO
- Hook2 (hook microtubule-tethering protein 2): involved in, ISO
- Fhip1a (FHF complex subunit HOOK interacting protein 1A): involved in, IEA; ISO

Identifier: GO:1905719
Synonyms: protein localisation in perinuclear region of cytoplasm; protein localisation to perinuclear region of cytoplasm; protein localization in perinuclear region of cytoplasm; protein localization to perinuclear cytoplasm
Parent terms: is a intracellular protein localization
